betaine-aldehyde dehydrogenase (NAD+) activity
Homo sapiens, Gene Ontology annotations

Catalysis of the reaction: betaine aldehyde + NAD+ + H2O = betaine + NADH + H+.

Identifier: GO:0008802
Parent terms: is a aldehyde dehydrogenase (NAD+) activity
Aspect: molecular function
Evidence codes: IDA direct assay; IEA electronic annotation; TAS traceable author statement

Genes annotated directly (1):
- ALDH7A1 (aldehyde dehydrogenase 7 family member A1): enables, IDA PMID:20207735; IDA (has input L-allysine zwitterion; has output L-2-aminoadipate(1-)) PMID:20207735; TAS; IEA
